Synaptic term: synapse (part 2 of 2)
Species: Homo sapiens
Database: SynGO expert annotations, shown on human orthologs
Identifier: GO:0045202
Child terms with annotated genes: synaptic membrane (26); presynapse (696); synaptic cleft (22); postsynapse (918); extrasynaptic space (7)
Further genes annotated only to more specific terms: 1196

Genes annotated directly, continued:
- PPP3CA: (Intact tissue, Antibody, Western blot, Biochemical fractionation) PMID 1313851
- PPP3CB: (Intact tissue, Antibody, Western blot, Biochemical fractionation) PMID 1313851
- PPP3R1: (Intact tissue, none of the above, Mass-spectrometry, Biochemical fractionation) PMID 24413018
- PRKAR1A: (Intact tissue, none of the above, Mass-spectrometry, Biochemical fractionation) PMID 24413018
- PRKAR1B: (Intact tissue, none of the above, Mass-spectrometry, Biochemical fractionation) PMID 24413018
- PRKAR2A: (Intact tissue, none of the above, Mass-spectrometry, Biochemical fractionation) PMID 24413018
- PTPRZ1: (Intact tissue, none of the above, Mass-spectrometry, Biochemical fractionation) PMID 16452087
- PURG: (Intact tissue, none of the above, Mass-spectrometry, Biochemical fractionation) PMID 25211037
- QKI: (Intact tissue, none of the above, Mass-spectrometry, Biochemical fractionation) PMID 16452087
- RAB18: (Intact tissue, none of the above, Mass-spectrometry, Biochemical fractionation) PMID 24876496
- RAB1B: (Intact tissue, none of the above, Mass-spectrometry, Biochemical fractionation) PMID 24876496
- RAB21: (Intact tissue, none of the above, Mass-spectrometry, Biochemical fractionation) PMID 24876496
- RAB8A: (Intact tissue, none of the above, Mass-spectrometry, Biochemical fractionation) PMID 24876496
- RABAC1: (Intact tissue, Cultured neurons, Antibody, Wide-field fluorescence, Western blot, Biochemical fractionation) PMID 10707984
- RANBP6: (Intact tissue, none of the above, Mass-spectrometry, Biochemical fractionation) PMID 25211037
- RAP2A: (Intact tissue, Antibody, Western blot, Biochemical fractionation) PMID 20159449
- RELA: (Intact tissue, Antagonist / agonist, Antibody, Western blot, Biochemical fractionation) PMID 8297787
- RELB: (Intact tissue, Antibody, Western blot, Biochemical fractionation) PMID 22514330
- RHEB: (Intact tissue, none of the above, Mass-spectrometry, Biochemical fractionation) PMID 25211037
- RHOB: (Intact tissue, Antibody, Western blot, Biochemical fractionation) PMID 10713089
- RIMS4: (Intact tissue, Cultured neurons, Antibody, Confocal, Western blot, Biochemical fractionation) PMID 23303958
- ROCK1: (Intact tissue, Antibody, Confocal) PMID 22219271
- RPL10: (Intact tissue, none of the above, Mass-spectrometry, Biochemical fractionation) PMID 16452087
- RPL10A: (Intact tissue, none of the above, Mass-spectrometry, Biochemical fractionation) PMID 16452087
- RPL11 (ribosomal protein L11): (Intact tissue, none of the above, Mass-spectrometry, Biochemical fractionation) PMID 15020595
- RPL12: (Intact tissue, none of the above, Mass-spectrometry, Biochemical fractionation) PMID 25211037
- RPL13: (Intact tissue, none of the above, Mass-spectrometry, Biochemical fractionation) PMID 25211037
- RPL13A: (Intact tissue, none of the above, Mass-spectrometry, Biochemical fractionation) PMID 25211037
- RPL14: (Intact tissue, none of the above, Mass-spectrometry, Biochemical fractionation) PMID 25211037
- RPL15: (Intact tissue, none of the above, Mass-spectrometry, Biochemical fractionation) PMID 25211037
- RPL17: (Intact tissue, none of the above, Mass-spectrometry, Biochemical fractionation) PMID 16452087; (Intact tissue, none of the above, Mass-spectrometry, Biochemical fractionation) PMID 25211037
- RPL18: (Intact tissue, none of the above, Mass-spectrometry, Biochemical fractionation) PMID 15020595
- RPL18A: (Intact tissue, none of the above, Mass-spectrometry, Biochemical fractionation) PMID 16507876
- RPL19: (Intact tissue, none of the above, Mass-spectrometry, Biochemical fractionation) PMID 16452087
- RPL21: (Intact tissue, none of the above, Mass-spectrometry, Biochemical fractionation) PMID 25211037
- RPL22: (Intact tissue, none of the above, Electron Microscopy, Wide-field fluorescence) PMID 25211037
- RPL23: (Intact tissue, none of the above, Mass-spectrometry, Biochemical fractionation) PMID 25211037
- RPL23A: (Intact tissue, none of the above, Mass-spectrometry, Biochemical fractionation) PMID 25211037
- RPL24 (ribosomal protein L24): (Intact tissue, none of the above, Mass-spectrometry, Biochemical fractionation) PMID 16452087; (Intact tissue, none of the above, Mass-spectrometry, Biochemical fractionation) PMID 25211037
- RPL26: (Intact tissue, none of the above, Mass-spectrometry, Biochemical fractionation) PMID 25211037
- RPL27 (ribosomal protein L27): (Intact tissue, none of the above, Mass-spectrometry, Biochemical fractionation) PMID 25211037
- RPL27A: (Intact tissue, none of the above, Mass-spectrometry, Biochemical fractionation) PMID 25211037
- RPL28: (Intact tissue, none of the above, Mass-spectrometry, Biochemical fractionation) PMID 25211037
- RPL29: (Intact tissue, none of the above, Mass-spectrometry, Biochemical fractionation) PMID 16452087
- RPL3: (Intact tissue, none of the above, Mass-spectrometry, Biochemical fractionation) PMID 14720225
- RPL30 (ribosomal protein L30): (Intact tissue, none of the above, Mass-spectrometry, Biochemical fractionation) PMID 25211037
- RPL31: (Intact tissue, none of the above, Mass-spectrometry, Biochemical fractionation) PMID 16452087
- RPL32: (Intact tissue, none of the above, Mass-spectrometry, Biochemical fractionation) PMID 25211037
- RPL34: (Intact tissue, none of the above, Mass-spectrometry, Biochemical fractionation) PMID 23071613
- RPL35: (Intact tissue, none of the above, Mass-spectrometry, Biochemical fractionation) PMID 25211037
- RPL35A: (Intact tissue, none of the above, Mass-spectrometry, Biochemical fractionation) PMID 25211037
- RPL36: (Intact tissue, none of the above, Mass-spectrometry, Biochemical fractionation) PMID 16452087
- RPL36A: (Intact tissue, none of the above, Mass-spectrometry, Biochemical fractionation) PMID 25211037
- RPL37: (Intact tissue, none of the above, Mass-spectrometry, Biochemical fractionation) PMID 16452087
- RPL37A: (Intact tissue, none of the above, Mass-spectrometry, Biochemical fractionation) PMID 25211037
- RPL38 (ribosomal protein L38): (Intact tissue, none of the above, Mass-spectrometry, Biochemical fractionation) PMID 16452087; (Intact tissue, none of the above, Mass-spectrometry, Biochemical fractionation) PMID 25211037
- RPL5: (Intact tissue, none of the above, Mass-spectrometry, Biochemical fractionation) PMID 25211037; (Intact tissue, none of the above, Mass-spectrometry, Biochemical fractionation) PMID 16635246
- RPL6: (Intact tissue, none of the above, Mass-spectrometry, Biochemical fractionation) PMID 16635246
- RPL7 (ribosomal protein L7): (Intact tissue, none of the above, Mass-spectrometry, Biochemical fractionation) PMID 16452087
- RPL7A: (Intact tissue, none of the above, Mass-spectrometry, Biochemical fractionation) PMID 16452087
- RPL8: (Intact tissue, none of the above, Mass-spectrometry, Biochemical fractionation) PMID 16452087; (Intact tissue, none of the above, Mass-spectrometry, Biochemical fractionation) PMID 25211037; (Intact tissue, none of the above, Mass-spectrometry, Biochemical fractionation) PMID 23071613
- RPL9: (Intact tissue, none of the above, Mass-spectrometry, Biochemical fractionation) PMID 16452087
- RPLP0 (ribosomal protein lateral stalk subunit P0): (Intact tissue, none of the above, Mass-spectrometry, Biochemical fractionation) PMID 14532281; (Intact tissue, none of the above, Mass-spectrometry, Biochemical fractionation) PMID 25211037
- RPLP1: (Intact tissue, none of the above, Mass-spectrometry, Biochemical fractionation) PMID 25211037
- RPLP2: (Intact tissue, none of the above, Mass-spectrometry, Biochemical fractionation) PMID 16452087
- RPS10: (Intact tissue, none of the above, Mass-spectrometry, Biochemical fractionation) PMID 25211037
- RPS11: (Intact tissue, none of the above, Mass-spectrometry, Biochemical fractionation) PMID 25211037
- RPS12 (ribosomal protein S12): (Intact tissue, none of the above, Mass-spectrometry, Biochemical fractionation) PMID 25211037
- RPS13: (Intact tissue, none of the above, Mass-spectrometry, Biochemical fractionation) PMID 15020595
- RPS14: (Intact tissue, none of the above, Mass-spectrometry, Biochemical fractionation) PMID 25211037
- RPS15: (Intact tissue, none of the above, Mass-spectrometry, Biochemical fractionation) PMID 15020595
- RPS15A: (Intact tissue, none of the above, Mass-spectrometry, Biochemical fractionation) PMID 25211037
- RPS16: (Intact tissue, none of the above, Mass-spectrometry, Biochemical fractionation) PMID 25211037
- RPS17: (Intact tissue, none of the above, Mass-spectrometry, Biochemical fractionation) PMID 16452087
- RPS18: (Intact tissue, none of the above, Mass-spectrometry, Biochemical fractionation) PMID 16452087
- RPS19: (Intact tissue, none of the above, Mass-spectrometry, Biochemical fractionation) PMID 16452087
- RPS2: (Intact tissue, none of the above, Mass-spectrometry, Biochemical fractionation) PMID 16452087
- RPS20: (Intact tissue, none of the above, Mass-spectrometry, Biochemical fractionation) PMID 16452087
- RPS21 (ribosomal protein S21): (Intact tissue, none of the above, Mass-spectrometry, Biochemical fractionation) PMID 16452087
- RPS23: (Intact tissue, none of the above, Mass-spectrometry, Biochemical fractionation) PMID 16452087
- RPS24: (Intact tissue, none of the above, Mass-spectrometry, Biochemical fractionation) PMID 25211037
- RPS25: (Intact tissue, none of the above, Mass-spectrometry, Biochemical fractionation) PMID 16452087
- RPS26: (Intact tissue, none of the above, Mass-spectrometry, Biochemical fractionation) PMID 25211037
- RPS27: (Intact tissue, none of the above, Mass-spectrometry, Biochemical fractionation) PMID 23071613
- RPS27A: (Intact tissue, none of the above, Mass-spectrometry, Biochemical fractionation) PMID 25211037
- RPS28: (Intact tissue, none of the above, Mass-spectrometry, Biochemical fractionation) PMID 25211037
- RPS3: (Intact tissue, none of the above, Mass-spectrometry, Biochemical fractionation) PMID 16635246
- RPS3A: (Intact tissue, none of the above, Mass-spectrometry, Biochemical fractionation) PMID 16635246
- RPS4X: (Intact tissue, none of the above, Mass-spectrometry, Biochemical fractionation) PMID 16635246
- RPS5: (Intact tissue, none of the above, Mass-spectrometry, Biochemical fractionation) PMID 25211037
- RPS6KA1: (Intact tissue, none of the above, Mass-spectrometry, Biochemical fractionation) PMID 25211037
- RPS6KA4: (Intact tissue, none of the above, Mass-spectrometry, Biochemical fractionation) PMID 25211037
- RPS6KA6: (Intact tissue, none of the above, Mass-spectrometry, Biochemical fractionation) PMID 25211037
- RPS6KB1: (Intact tissue, Antibody, Western blot, Biochemical fractionation) PMID 12711090
- RPS7 (ribosomal protein S7): (Intact tissue, none of the above, Mass-spectrometry, Biochemical fractionation) PMID 16452087
- RPS9: (Intact tissue, none of the above, Mass-spectrometry, Biochemical fractionation) PMID 16452087
- RPSA: (Intact tissue, none of the above, Mass-spectrometry, Biochemical fractionation) PMID 18056256
- RTN3: (Intact tissue, none of the above, Mass-spectrometry, Biochemical fractionation) PMID 16452087
- SH3GL1 (SH3 domain containing GRB2 like 1, endophilin A2): (Intact tissue, Cultured neurons, Antibody, Confocal) PMID 11518713
- SH3GL2: (Intact tissue, Cultured neurons, Antibody, Confocal) PMID 11518713
- SH3KBP1: (Intact tissue, Antibody, Western blot, Biochemical fractionation, Confocal) PMID 16751601
- SLC16A1: (Intact tissue, none of the above, Mass-spectrometry, Biochemical fractionation) PMID 15572359
- SLC18A1: (Intact tissue, Antibody, Wide-field fluorescence, Microscopy) PMID 23201251
- SLC3A2: (Intact tissue, none of the above, Mass-spectrometry, Biochemical fractionation) PMID 24534009
- SLC6A11: (Intact tissue, none of the above, Mass-spectrometry, Biochemical fractionation) PMID 24534009
- SLITRK5: (Cultured neurons, Over-expression, Confocal) PMID 20418887
- SNX14: (Cultured neurons, Antibody, Confocal) PMID 24859318
- SPARC: (Intact tissue, none of the above, Mass-spectrometry, Biochemical fractionation) PMID 16507876
- SQSTM1: (Cultured neurons, Antibody, Confocal, Wide-field fluorescence) PMID 28231469
- SRPX2: (Cultured neurons, Antibody, Confocal, Biochemical fractionation, Western blot) PMID 24179158
- STX2: (Intact tissue, Cell-free system, Antibody, Western blot, Biochemical fractionation) PMID 17110340
- TAGLN3: (Cultured neurons, Genetic transformation, Confocal, Mass-spectrometry) PMID 34269176
- TBC1D24: (Intact tissue, Genetic transformation, Antibody, Confocal) PMID 21458671
- TDRD1: (Intact tissue, none of the above, Mass-spectrometry, Biochemical fractionation) PMID 25211037
- TDRD5: (Intact tissue, none of the above, Mass-spectrometry, Biochemical fractionation) PMID 25211037
- TDRD6: (Intact tissue, none of the above, Mass-spectrometry, Biochemical fractionation) PMID 25211037
- TPD52 (tumor protein D52): (Intact tissue, Cultured neurons, Antibody, Wide-field fluorescence, Western blot, Mass-spectrometry, Biochemical fractionation) PMID 24413018
- TSC2: (Intact tissue, none of the above, Mass-spectrometry, Biochemical fractionation) PMID 25211037; (Intact tissue, none of the above, Mass-spectrometry, Biochemical fractionation) PMID 16452087
- TTYH1: (Intact tissue, none of the above, Mass-spectrometry, Biochemical fractionation) PMID 16635246
- TUFM (Tu translation elongation factor, mitochondrial): (Intact tissue, none of the above, Mass-spectrometry, Biochemical fractionation) PMID 14532281
- UBA52: (Intact tissue, none of the above, Mass-spectrometry, Biochemical fractionation) PMID 16452087
- USP46: (Intact tissue, Cultured neurons, Antibody, Wide-field fluorescence, Western blot, Biochemical fractionation) PMID 26077708
- VCAN: (Intact tissue, none of the above, Mass-spectrometry, Biochemical fractionation) PMID 16507876
- VCP: (Intact tissue, none of the above, Mass-spectrometry, Biochemical fractionation) PMID 24534009; (Intact tissue, none of the above, Mass-spectrometry, Biochemical fractionation) PMID 16635246
- VCPIP1: (Intact tissue, none of the above, Mass-spectrometry, Biochemical fractionation) PMID 16452087
- VGF: (Intact tissue, none of the above, Mass-spectrometry, Biochemical fractionation) PMID 14720225
- VLDLR: (Cultured neurons, Antibody, Confocal) PMID 25644714
- WASF2: (Intact tissue, none of the above, Mass-spectrometry, Biochemical fractionation) PMID 28252024
- WDR1: (Cultured neurons, Antibody, Confocal) PMID 31171447
- WIPF3: (Cultured neurons, Genetic transformation, Confocal, Mass-spectrometry) PMID 34269176
- WNT3A: (Intact tissue, Antibody, Confocal) PMID 16501258
- YBX1: (Intact tissue, none of the above, Mass-spectrometry, Biochemical fractionation) PMID 25211037
- YBX3: (Intact tissue, none of the above, Mass-spectrometry, Biochemical fractionation) PMID 25211037
- YWHAE: (Intact tissue, Antibody, Western blot, Biochemical fractionation) PMID 7964746
- YWHAG: (Intact tissue, Antibody, Western blot, Biochemical fractionation) PMID 7964746
- YWHAH: (Intact tissue, Antibody, Western blot, Biochemical fractionation) PMID 7964746
- YWHAQ: (Intact tissue, Antibody, Western blot, Biochemical fractionation) PMID 22911758
